Organism: Rattus norvegicus
Source: Gene Ontology annotations
Aspect: biological process
Evidence codes: ISS sequence or structural similarity

Genes annotated directly (1):
- Atp5if1 (ATP synthase inhibitory factor subunit 1): involved in, ISS

Further genes annotated to more specific terms (13):
Eppin, Arl2, Sh3bp4, Arfgef1, Smr3b, Timp1, Plxnb3, Plin5, Fetub, Chp1, Dab2ip, Ecm1, Tmed2

GO term: negative regulation of hydrolase activity
Any process that stops or reduces the rate of hydrolase activity, the catalysis of the hydrolysis of various bonds.
Identifier: GO:0051346
Synonyms: down regulation of hydrolase activity; down-regulation of hydrolase activity; downregulation of hydrolase activity; hydrolase inhibitor
Parent terms: is a negative regulation of catalytic activity; is a regulation of hydrolase activity
Child terms with annotated genes: negative regulation of peptidase activity (5); negative regulation of phosphatase activity (1); negative regulation of GTPase activity (6); negative regulation of lipase activity (1)
